kinase activity
Xenopus laevis, Gene Ontology annotations

Catalysis of the transfer of a phosphate group, usually from ATP, to a substrate molecule.

Identifier: GO:0016301
Synonyms: phosphokinase activity
Parent terms: is a transferase activity, transferring phosphorus-containing groups
Child terms with annotated genes: lipid kinase activity (41); NAD+ kinase activity (2); adenylylsulfate kinase activity (3); choline kinase activity (3); creatine kinase activity (5); dephospho-CoA kinase activity (3); dolichol kinase activity (1); ethanolamine kinase activity (5); glycerol kinase activity (3); glycerone kinase activity (1); mevalonate kinase activity (1); pantothenate kinase activity (4); phosphoglycerate kinase activity (2); phosphomevalonate kinase activity (1); protein kinase activity (695); selenide, water dikinase activity (2); pyridoxal kinase activity (2); riboflavin kinase activity (2); glycerate kinase activity (1); carbohydrate kinase activity (25); amino acid kinase activity (2); nucleobase-containing compound kinase activity (51); gluconokinase activity (1); acylglycerol kinase activity (2); alkylglycerol kinase activity (3); fucokinase activity (1); ribosylnicotinamide kinase activity (3); sedoheptulokinase activity (2); triokinase activity (1); nicotinate riboside kinase activity (3); inositol phosphate kinase activity (11)
Aspect: molecular function
Further genes annotated only to more specific terms: 792
Evidence codes: IEA electronic annotation; ISS sequence or structural similarity

Genes annotated directly (1):
- cdk5.L (cyclin-dependent kinase 5 L homeolog): enables, ISS

Genes annotated directly: enables, IEA (84):
- ckm.S (creatine kinase, M-type S homeolog)
- idnk.L (idnK, gluconokinase homolog (E. coli) L homeolog)
- nadk2.S (NAD kinase 2, mitochondrial S homeolog)
- dgke.L (diacylglycerol kinase epsilon L homeolog)
- ipmk.L (inositol polyphosphate multikinase L homeolog)
- pik3cb.L (phosphatidylinositol-4,5-bisphosphate 3-kinase catalytic subunit beta L homeolog)
- dgke.S (diacylglycerol kinase epsilon S homeolog)
- ckm.L (creatine kinase, M-type L homeolog)
- pip5k1a.S (phosphatidylinositol-4-phosphate 5-kinase, type I, alpha S homeolog)
- ip6k1.S (inositol hexaphosphate kinase 1 S homeolog)
- XB5896631.L (glucuronokinase 1 L homeolog)
- pip4k2b.L (phosphatidylinositol-5-phosphate 4-kinase, type II, beta L homeolog)
- gk.L (glycerol kinase L homeolog)
- pip5k1c.S (phosphatidylinositol-4-phosphate 5-kinase, type I, gamma S homeolog)
- ckmt1b.L (creatine kinase, mitochondrial 1B L homeolog)
- cerk.L (ceramide kinase L homeolog)
- pik3c2a.S (phosphatidylinositol-4-phosphate 3-kinase catalytic subunit type 2 alpha S homeolog)
- dgkq.L (diacylglycerol kinase theta L homeolog)
- itpka.S (inositol-trisphosphate 3-kinase A S homeolog)
- shpk.S (sedoheptulokinase S homeolog)
- ip6k2.L (inositol hexaphosphate kinase 2 L homeolog)
- pik3cg.S (phosphatidylinositol-4,5-bisphosphate 3-kinase catalytic subunit gamma S homeolog)
- pip4k2a.S (phosphatidylinositol-5-phosphate 4-kinase S homeolog, type II, alpha)
- uck2.S (uridine-cytidine kinase 2 S homeolog)
- pi4kb.L (phosphatidylinositol 4-kinase, catalytic, beta L homeolog)
- fggy.L (FGGY carbohydrate kinase domain containing L homeolog)
- dgkb.L (diacylglycerol kinase beta L homeolog)
- uck1.S (uridine-cytidine kinase 1 S homeolog)
- ckb.L (creatine kinase, brain L homeolog)
- pik3c3.L (phosphatidylinositol 3-kinase catalytic subunit type 3 L homeolog)
- galk1.L (galactokinase 1 L homeolog)
- pomk.L (protein-O-mannose kinase L homeolog)
- galk2.L (galactokinase 2 L homeolog)
- pik3c2a.L (phosphatidylinositol-4-phosphate 3-kinase catalytic subunit type 2 alpha L homeolog)
- agk.S (acylglycerol kinase S homeolog)
- adk.S (adenosine kinase S homeolog)
- gk5.L (glycerol kinase 5 L homeolog)
- uckl1b.S (uridine-cytidine kinase 1-like 1b S homeolog)
- atm.L (ATM serine/threonine kinase L homeolog)
- tpk1.L (thiamin pyrophosphokinase 1 L homeolog)
- itpka.L (inositol-trisphosphate 3-kinase A L homeolog)
- atr.L (ATR serine/threonine kinase L homeolog)
- pip4k2c.L (phosphatidylinositol-5-phosphate 4-kinase, type II, gamma L homeolog)
- pik3cb.S (phosphatidylinositol-4,5-bisphosphate 3-kinase catalytic subunit beta S homeolog)
- ip6k2.S (inositol hexaphosphate kinase 2 S homeolog)
- pik3ca.S (phosphatidylinositol-4,5-bisphosphate 3-kinase catalytic subunit alpha S homeolog)
- pi4ka.S (phosphatidylinositol 4-kinase, catalytic, alpha S homeolog)
- cerkl2.L (ceramide kinase like 2 L homeolog)
- dgkz.S (diacylglycerol kinase, zeta S homeolog)
- pip4k2b.S (phosphatidylinositol-5-phosphate 4-kinase, type II, beta S homeolog)
- fn3krp.S (fructosamine 3 kinase related protein S homeolog)
- uckl1.L (uridine-cytidine kinase 1-like 1 L homeolog)
- fn3k.L (fructosamine 3 kinase L homeolog)
- mtor.L (mechanistic target of rapamycin kinase L homeolog)
- itpkc.S (inositol-trisphosphate 3-kinase C S homeolog)
- cerk.S (ceramide kinase S homeolog)
- ip6k1.L (inositol hexaphosphate kinase 1 L homeolog)
- agk.L (acylglycerol kinase L homeolog)
- dgkd.L (diacylglycerol kinase delta L homeolog)
- prkdc.L (protein kinase, DNA-activated, catalytic subunit L homeolog)
- fcsk.L (fucose kinase L homeolog)
- pip5kl1.S (phosphatidylinositol-4-phosphate 5-kinase-like 1 S homeolog)
- pip4k2a.L (phosphatidylinositol-5-phosphate 4-kinase, type II, alpha L homeolog)
- uck2.L (uridine-cytidine kinase 2 L homeolog)
- gk.S (glycerol kinase S homeolog)
- pi4ka.L (phosphatidylinositol 4-kinase, catalytic, alpha L homeolog)
- aldh18a1.L (aldehyde dehydrogenase 18 family member A1 L homeolog)
- sphk1.L (sphingosine kinase 1 L homeolog)
- dgkd.S (diacylglycerol kinase delta S homeolog)
- xylb.L (xylulokinase homolog (H. influenzae) L homeolog)
- sphk2.S (sphingosine kinase 2 S homeolog)
- itpkc.L (inositol-trisphosphate 3-kinase C L homeolog)
- dgkk.L (diacylglycerol kinase kappa L homeolog)
- ckmt1b.S (creatine kinase, mitochondrial 1B S homeolog)
- ipmk.S (inositol polyphosphate multikinase S homeolog)
- pip5k1b.L (phosphatidylinositol-4-phosphate 5-kinase, type I, beta L homeolog)
- pikfyve.L (phosphoinositide kinase, FYVE finger containing L homeolog)
- sphk2.L (sphingosine kinase 2 L homeolog)
- dgka.L (diacylglycerol kinase alpha L homeolog)
- smg1.S (SMG1 phosphatidylinositol 3-kinase-related kinase S homeolog)
- shpk.L (sedoheptulokinase L homeolog)
- cerkl.L (CERK like autophagy regulator L homeolog)
- dgkq.S (diacylglycerol kinase theta S homeolog)
- rbks.L (ribokinase L homeolog)
